Organism: Homo sapiens
Source: Alliance of Genome Resources disease annotations
Evidence codes: IEA electronic annotation

Associated genes (1):
- FADS2 (fatty acid desaturase 2): implicated via orthology, IEA based on Fads2 (Rno)

Disease: discrete subaortic stenosis
A type of constriction that is caused by the presence of a fibrous ring (discrete type) below the AORTIC VALVE, anywhere between the aortic valve and the MITRAL VALVE. It is characterized by restricted outflow from the LEFT VENTRICLE into the AORTA.
Identifier: DOID:5804
Synonyms: discrete subaortic stenoses
Parent terms: is a subvalvular aortic stenosis
